Organism: Homo sapiens
Source: Enrichr library Rare Diseases AutoRIF Gene Lists
Set type: genes associated with a disease
Resource: https://amp.pharm.mssm.edu/geneshot/

Genes (11):
- CD68 (CD68 molecule)
- POU5F1 (POU class 5 homeobox 1)
- SOX2 (SRY-box transcription factor 2)
- AFP (alpha fetoprotein)
- GAN (gigaxonin)
- C3 (complement C3)
- ALB (albumin)
- TCF3 (transcription factor 3)
- CD4 (CD4 molecule)
- KRT7 (keratin 7)
- KIT (KIT proto-oncogene, receptor tyrosine kinase)

Gene set: Polyembryoma
